ALDH5A1
Homo sapiens, miEAA, NPInter mature

microRNAs (15):
hsa-miR-133a-3p hsa-miR-424-3p hsa-miR-1909-3p hsa-miR-130b-3p hsa-miR-3065-3p hsa-miR-138-2-3p hsa-miR-1255a hsa-miR-1255b-5p hsa-miR-133b hsa-miR-3169 hsa-miR-605-5p hsa-miR-188-3p hsa-miR-148b-3p hsa-miR-1243 hsa-miR-1207-3p
